# AKT1 (AKT serine/threonine kinase 1)

Organism: Homo sapiens
Source: KEA3, mentha library
Content: binding partners from mentha

Interacting proteins (323):
RPTOR, SNCB, RNF115, HSPB1, MTCP1, CARD11, ENO2, MESD, PIAS1, HK1, TBC1D4, BAX, DUSP13B, NOTCH1, PTPN3, CEP76, IRAK1, CASC3, PDE3A, TRIM15, TRIM13, GET4, PREX1, SMAD2, KAT2B,
CREBBP, HBB, CDKN1B, BCL10, IKBKB, EEF1G, USP8, CAMK2A, TRAF6, EZH2, WNK4, IMPDH2, AKT2, ESR1, CASP3, PPP1CC, PDZK1, GATA2, SORBS3, TCL1B, ITPR1, ZFP36L1, ILK, SMAD7, IL24,
CLTC, SRPK2, FBXW7, EIF4EBP1, PPP1CA, CTNNB1, PFKFB1, ENO1, STK11, CREB1, MXD1, GABBR2, EGFR, DCTN1, PRKDC, SORBS2, SULT4A1, FKBP5, VCP, FAM110C, ARRB2, PIAS2, IQGAP1, CCDC88A, SIRT1,
PPP1CB, TBK1, MAP3K5, CDC37, PEBP1, MAP3K8, TPM2, MDH1, HSPA8, ACTA1, BRCA1, PLXNB1, STUB1, EPSTI1, TLR2, DNMT1, RPS6KB1, RARA, PYGO2, AGR3, CCNI, TRHDE, PRKCZ, ZHX1, ZNF691,
PIK3CB, MAPK8IP1, IBTK, NCOA4, DAB2IP, PLP1, AKT3, PTPA, PPP2CA, BPGM, SLC9A1, TSC1, PLCG1, UCHL1, SOAT2, YWHAZ, PRKCB, MAPKAP1, TCOF1, SKI, FASN, SERPINB5, PRKCQ, PTEN, PSMB4,
S100A14, NPM1, CNOT9, GAPDH, MRC2, FGFR1, TRAF4, MAP3K11, ARFIP2, ASXL1, JADE1, PLXNA1, PIK3R1, PHLPP1, XIAP, ATP1A1, GSK3A, KAT6A, TRIB3, RNF11, DLC1, PA2G4, GSK3B, SMAD3, SRR,
AKT1S1, PTGDS, SFN, TOPBP1, LRRK2, SMARCC2, MARK2, GRB10, PDK1, CTBP1, TUBB, HDAC3, LTB4R2, APPL1, PDHB, CD81, CKB, MTA3, FOXO1, SERTAD4, AHSA1, TERF2IP, ALYREF, EP300, CLK2,
AKTIP, CDH1, HSPA4, STK3, MLH3, VIM, AURKA, NFKBIA, NRAS, IRF3, H2BC3, EGLN1, EIF4A1, KRT10, BUB1, PLEKHO1, PICK1, CSK, LDHA, GFAP, CHUK, PKN2, TCL1A, PSMC5, MUL1,
ACTB, COMMD1, ARRB1, UBA52, ALDOA, MAPK14, BRAF, TNK2, NGB, SMARCC1, MAPKAPK2, PPP3CA, AKT1, DNAJB1, USP1, MAPT, YBX1, SH3RF1, OSGIN1, NR2F2, METTL1, PDPK1, H2BC21, NR4A1, PAK1,
KLHL3, VHL, STK4, PHB2, AHSG, GDA, IKBKG, RASD2, CYLD, GAB2, PPM1A, SRC, HSP90AB1, PPL, SKP2, CLIP3, PIK3CA, ST14, TSC2, NIBAN1, SETDB1, CLASP2, THEM4, DDX5, FOXO4,
BCL2L1, HSPA9, USP4, NSD3, MDM2, FOXO3, GNB1, ATP6V0A2, IL13RA2, XAF1, IGSF8, APP, SIRT6, FHL1, PI4K2B, APOH, BAD, ACAP1, MST1R, NSF, RPE, PEBP4, SMAD4, MAPK8, NOS3,
IRS1, KHSRP, SNCA, PPP2R1A, NCOR2, CDKN1A, GRIN2A, MSH2, CARHSP1, PMS2, CTNNA1, CSF2RB, RAF1, TERT, MAP2K4, NEDD4, ERBB3, YWHAG, HSP90AA1, ITPR3, BCL2L11, TFF1, HSPA5, THRSP, NR3C1,
PINK1, AGAP2, CSNK2A1, AR, PKM, RASL10B, GATA1, MTOR, YWHAE, MAPK9, TTC3, FANCI, FANCA, NF2, FANCD2, DDIT4L, RICTOR, NFE2L2, SMARCB1, PPIA, RGCC, TPM4, NHERF1
